Organism: Homo sapiens
Source: Probes & Drugs

Targets (7):
- DACA: inhibitor; drug target
- DACB: inhibitor; drug target
- DACC: inhibitor; drug target
- FTSI: inhibitor; drug target
- MRCA: inhibitor; drug target
- MRCB: inhibitor; drug target
- MRDA: inhibitor; drug target

Compound: SULOPENEM
